# cellular bud neck septin ring (GO:0000144)

Organism: Saccharomyces cerevisiae
Source: YeastEnrichr library GO Cellular Component 2018
Set type: genes annotated to a Gene Ontology cellular component

Genes (15):
- SHS1 (septin SHS1)
- HSL1 (protein kinase HSL1)
- BNI5 (Bni5p)
- CDC3 (septin CDC3)
- AXL2 (Axl2p)
- CDC11 (septin CDC11)
- SYP1 (Syp1p)
- SKT5 (Skt5p)
- CDC12 (septin CDC12)
- HOF1 (formin-binding protein HOF1)
- HSL7 (protein arginine N-methyltransferase)
- UTR2 (chitin transglycosylase UTR2)
- CDC10 (septin CDC10)
- SNF1 (AMP-activated serine/threonine-protein kinase catalytic subunit SNF1)
- ELM1 (serine/threonine protein kinase ELM1)
